PMC7772531-mmc1.xlsx-DOWN GBM - UP ACBRI371-Nicotine Addiction
Homo sapiens, Enrichr library Rummagene signatures

Study: PMC7772531
Set type: gene sets mined from supplementary tables of open-access papers
Resource: https://rummagene.com/

Labelled up (10):
CACNA1A, CACNA1B, GABRA1, GABRA4, GABRB2, GABRB3, GRIA1, GRIN1, GRIN2B, SLC17A7
